# RLF (RLF zinc finger)

Organism: Homo sapiens
Source: ChEA3 tissue library, cervix
Content: genes co-expressed with the factor in samples of this tissue

Co-expressed genes (300):
GPBP1, TBC1D23, MORC3, TUT7, POLK, USP12, SPAG9, DCUN1D1, ARL13B, AFTPH, UBE2W, MRPL50, TMOD3, GPCPD1, SNX4, CLEC17A, PPIL4, RNF141, ODR4, ATG5, CAPZA2, HPSE, CWF19L2, CEBPZ, RO60,
IFT25, CYLD, NCK1, ZBTB43, TET2, DDX60L, MAP3K2, KLHL28, PHF11, ARID4B, ZNF644, BACH1, ZNF93, ADAM17, RAB8B, FOXN2, MBNL1, MARCHF7, CLDND1, SHOC2, BAZ1A, SDE2, USP15, ZNF407, NAP1L4P1,
NBN, MED21, ERBIN, USF3, DNAJB14, ZNF24, MYNN, PSMC6, RASA2, TANK, CDK7, ATP5MK, VRK2, TMEM167A, HIVEP2, CCDC186, ATP6V1C1, TENT4B, MIER1, GOLT1B, ZNF292, DNAJC3, ZC3H12C, FCHO2, SDCCAG8,
BMP2K, GTF2B, ZNF267, FBXW7, QTMAN, ABI1, IPMK, ARL5B, RSBN1, NSUN3, BRAF, PHACTR2, FEM1C, ARFGAP3, RPL24P4, CNOT4, CWC22, LTN1, FXR1, EML4, CNOT2, DUSP6, TLE4, SF3B6, PPP1R12A,
PPP2R3C, ITSN2, RSF1, JMJD1C, SMC5, PTS, ELOVL7, RYBP, RP2, FRMD4B, ATF2, RAB3IP, STK17B, C9orf72, CHMP5, SEC61G, TMEM50B, CCDC82, RSBN1L, KMT2E, ZUP1, FGD4, ZNF624, BLTP3B, SP4,
AP000936.1, RP11-274B21.1, USP16, RNF13, ZNF799, PDCD10, MED13, TBC1D15, DNAJB4, ZNF708, RBIS, ZNF555, MXD1, FBXO33, PUS10, PPWD1, OSER1, RPL21P23, KRAS, ARSK, ERGIC2, MASTL, CDC26, SRFBP1, KRABD5,
LYST, AP1AR, MRPS36P1, ZNRF2, POLR2K, AHI1, LIN54, SMIM30, TRMT10C, DCPH1, MOSPD2, TIPIN, RP11-16F15.2, LYSET, NRXN3, R3HCC1L, ATP5F1E, RPL21P126, KGD4, TBC1D12, AC006386.1, AC012005.1, TBK1, MARCO, ARAP2,
SAR1A, XIAP, NEDD4L, PSMA6, ZNF91, CEP135, ATG3, CCNH, THOC7, CCSAP, CLEC4D, PPP4R2, NRIP1, PTGS2, NUMB, ESF1, CXCL5, CXCL3, RIT1, STAM2, ZNF681, XRCC4, VPS35, MRPL47, TRAPPC13,
LYPLAL1, PSMA3, CDC40, PNPLA8, ZSWIM6, KLHL6, FNDC3B, CHURC1, SRP54, SLC25A40, ELF1, ZNF675, RP11-570L14.1, AC016739.2, MBD4, TLR2, PAEP, UQCRB, SLC31A2, SENP7, RP11-1085N6.1, RP11-244J10.1, FCER1G, ADAMDEC1, PDSS1,
CEP20, STX7, TAX1BP1, FNIP1, ZNF654, UBASH3B, EMC2, VPS4B, SNRPB2, PGGT1B, SNX10, SYK, RPS18P12, PEX2, EYA3, OSTC, ZBTB10, FASTKD2, SCFD1, PNRC2, COX6C, SRBD1, TIPRL, TMEM38B, ING3,
ADNP2, IL1B, RPL21, TXNDC9, SPINK1, ERCC8, RESF1, FERRY3, METTL5, G0S2, GZF1, SERPINA10, CXCL2, ATP6V1G1, CNIH4, GLRA3, ZFYVE16, SS18L2, SFT2D1, HPS5, SPRED1, ATG4C, FPGT, RETN, ZNG1B,
AC005480.1, TSGA10, LPXN, CD274, STK4, SNAPC1, CTD-2006C1.13, LYN, ANKRD12, AC069542.1, MRPL33, KCNJ15, KATNBL1, HECA, FBXL5, C9orf85, SWT1, CXCL8, ARL14EP, CDC37L1, PDE4B, N4BP1, USP53, IGFL2, PSTPIP2
